Organism: Mus musculus
Source: Mouse Genome Informatics, Mammalian Phenotype annotations of single-gene genotypes

Genes whose perturbation gives this phenotype (1):
- Ghr (growth hormone receptor): Ghr<tm1Jjk>/Ghr<tm1Jjk> PMID:12185100

Further genes annotated to more specific terms (41):
- Gt(ROSA)26Sor (gene trap ROSA 26, Philippe Soriano)
- Nr0b2 (nuclear receptor subfamily 0, group B, member 2)
- Ccdc157 (coiled-coil domain containing 157)
- Slc22a5 (solute carrier family 22 (organic cation transporter), member 5)
- Foxi1 (forkhead box I1)
- Gkap1 (G kinase anchoring protein 1)
- Hsd17b3 (hydroxysteroid (17-beta) dehydrogenase 3)
- Kit (Kit proto-oncogene receptor tyrosine kinase)
- Cip2a (cell proliferation regulating inhibitor of protein phosphatase 2A)
- Hmga2 (high mobility group AT-hook 2)
- Upk1a (uroplakin 1A)
- Eno4 (enolase 4)
- Cxcr2 (C-X-C motif chemokine receptor 2)
- Fyn (Fyn proto-oncogene, Src family tyrosine kinase)
- Lhcgr (luteinizing hormone/choriogonadotropin receptor)
- Actl7b (actin-like 7b)
- Mark2 (MAP/microtubule affinity regulating kinase 2)
- Tdrd12 (tudor domain containing 12)
- Ahr (aryl-hydrocarbon receptor)
- Adipor2 (adiponectin receptor 2)
- Kiss1r (KISS1 receptor)
- Lgr4 (leucine-rich repeat-containing G protein-coupled receptor 4)
- Nfe2l2 (nuclear factor, erythroid derived 2, like 2)
- Rxfp1 (relaxin/insulin-like family peptide receptor 1)
- Nr5a2 (nuclear receptor subfamily 5, group A, member 2)
- Fshr (follicle stimulating hormone receptor)
- Ids (iduronate 2-sulfatase)
- Chst8 (carbohydrate sulfotransferase 8)
- Mlx (MAX-like protein X)
- Ar (androgen receptor)
- Adgrg2 (adhesion G protein-coupled receptor G2)
- Hsf2 (heat shock factor 2)
- Zmym3 (zinc finger, MYM-type 3)
- Atat1 (alpha tubulin acetyltransferase 1)
- Qrich2 (glutamine rich 2)
- Kctd13 (potassium channel tetramerisation domain containing 13)
- Hexb (hexosaminidase B)
- Psap (prosaposin)
- Sult1e1 (sulfotransferase family 1E, member 1)
- Bmyc (brain expressed myelocytomatosis oncogene)
- Cst8 (cystatin 8 (cystatin-related epididymal spermatogenic))

Phenotype: abnormal epididymis weight
anomaly in the average weight of the elongated structure connected to the posterior surface of the testis that transports, stores, and matures spermatozoa between testis and vas deferens
Identifier: MP:0004927
Parent terms: is a abnormal epididymis size
Child terms with annotated genes: increased epididymis weight (9); decreased epididymis weight (34)
